Organism: Xenopus laevis
Source: Alliance of Genome Resources disease annotations
Evidence codes: IEA electronic annotation

Associated genes (2):
- pax6.S (paired box 6 S homeolog): implicated via orthology, IEA based on PAX6 (Hsa)
- pax6.L (paired box 6 L homeolog): implicated via orthology, IEA based on PAX6 (Hsa)

Disease: foveal hypoplasia 1
A retinal disease characterized by foveal hypoplasia with decreased visual acuity, nystagmus and lack of aniridia that has material basis in heterozygous mutation in the PAX6 gene on chromosome 11p13.
Identifier: DOID:0070530
Synonyms: FOVEAL HYPOPLASIA 1 WITH OR WITHOUT ANTERIOR SEGMENT ANOMALIES; foveal hypoplasia 1 with or without anterior segment anomalies and/or cataract; Foveal Hypoplasia and Presenile Cataract Syndrome; Foveal hypoplasia, congenital nystagmus, corneal pannus, and presenile cataracts; foveal hypoplasia, presenile cataract; foveal hypoplasia with or without anterior segment anomalies
Parent terms: is a autosomal dominant disease; is a syndrome; is a corneal dystrophy; is a retinal disease; is a cataract; is a Foveal Hypoplasia
